# superficial stratum of THyB-V

Organism: Mus musculus (genes given as human orthologs)
Source: Harmonizome dataset Allen Brain Atlas Adult Mouse Brain Tissue Gene Expression Profiles
Set type: tissue
Association: gene-tissue associations by differential expression of gene across tissues
Measurement: gene expression by in situ hybridization

High expression (1645):
RASSF6, RRAS2, DUSP29, SYNPO2L, MEX3D, TMEM120A, FBXO9, PDIA2, CDK5R2, CENPO, MTF1, DUSP19, RPL12, PCDHGA12, MEP1A, CD96, COMMD3-BMI1, LANCL1, USF1, P3H4, AFF4, ING4, TRIM63, ISYNA1, MPG,
TOP3A, CASQ1, HOOK3, ATF3, MRPS18C, CANX, E2F3, ERMAP, ANAPC4, ZNF518B, POLR2C, UCKL1, SLC4A1, CD1D, CERT1, RNASE4, UNC119, DNMBP, LILRA5, PRMT6, CCAR2, TXN2, CCDC93, ABCG2, NCF4,
TUT1, PIK3C2G, MRPL24, STK11IP, MTSS2, TNXB, PTDSS2, FCRL5, PSMG2, TEX44, ZBTB11, WBP1, ZNF672, TIGD3, CLTA, GNGT2, DRAM1, C1orf56, HGFAC, LMAN2L, ARHGAP22, FOXJ3, THBD, RNF135, RNF38,
DCBLD1, CALML5, DDX5, PICALM, FCER1G, CYB5D2, CHD4, TMEM53, ITFG1, CARD11, SBNO2, ACCS, UBE2F, ANGEL2, KIF18A, KLK3, KTI12, SLAMF9, KLHL20, METTL21A, KDF1, TAPBPL, FBXL5, ARG1, SCRG1,
EPHA8, DNAJC17, TM9SF4, TRIR, SPMIP3, RCAN1, NIBAN1, CBR1, PCDHB5, RNPS1, ABCD1, RAD51AP1, RAB24, BSPRY, VMA22, SGSM1, PUM3, COL6A2, LRCOL1, BIK, WASHC1, GCLC, ADISSP, TUBB2A, APPBP2,
VILL, PGM2, SLC6A6, FASTKD5, RNF19A, GRAP2, EYA4, HDGF, RPS6KB2, MSRB2, PHF23, NFYC, ABCC12, ZIC5, KCNV2, DCAF12L2, RCC1, IFT52, ZBTB24, COL5A2, TFE3, PDLIM7, RSU1, TATDN1, ZNF14,
ARMC8, ECHDC1, TP53BP1, GNAS, SFTPC, CHGA, TXNDC11, CLEC10A, RBM11, PAPSS1, PAN3, POU2AF1, KDM4B, CRABP2, LSM10, DEPP1, CHST7, CFAP58, REC114, LRRC45, BMP15, RALBP1, ARHGEF17, MPO, IDNK,
DLX1, RALGPS2, CASP8, TRMT11, SRMS, CST7, SFPQ, FAM199X, PCBD1, MTX2, KRT14, ZMYND8, GPRASP3, CYP4F22, OR10P1, SLC15A2, SHISA2, RUFY4, RTCB, LOX, SMC2, RFX1, NUCB2, PELI2, SSBP4,
G3BP1, PLK4, KIAA0040, RIOK1, MYCBP2, CALR3, RECQL5, SEZ6L, MCMDC2, EMP3, SRP72, ALDH1L2, CCNB1, ZFAND3, MRM2, DHRS7C, USP16, PPM1M, C3orf38, GFI1, PWP1, P3H1, NSD2, EMC9, DDI2,
RNF139, ANKRD49, CLPB, ESCO2, TMEM253, ACOXL, FARS2, DDHD1, LMO1, MORF4L2, FANK1, PLEKHO2, CBX4, TICRR, IFITM3, CSPG4, TYK2, C2orf76, FAM178B, ABHD16A, NIPSNAP3A, CERS5, SPEF1, SPATA6, EGFL7,
NAGA, CCDC6, GALNT11, PEX2, DMWD, MEF2B, RAB23, CMSS1, C19orf81, MAFK, PRKAG2, RPS16, RHBDL1, CFAP68, SEC24D, RUSC1, CAV1, SESN3, VN1R4, LDB1, SDC4, NUDCD2, ITGA10, ZNF623, EAF2,
CCS, CLDN10, OTOR, NIPAL1, PJA1, LMBR1L, INSL5, PDE6A, NHLH1, CORO1A, HADH, INHA, HORMAD1, TMPRSS11D, ARHGDIG, IZUMO3, RHPN1, PKIG, ZC3H8, LZTFL1, KAT8, RPL37A, APOC4, DPM3, DNAJC24,
CREB3L3, CYP1A2, ATP6V0A4, BCL2L10, CPA5, RFC3, CDK2, RNF151, MATK, TRIM28, ANO1, HMG20B, MTMR10, NR4A2, PEX12, HLA-DQA1, ZFAND2A, DRC4, FBXL4, FAM228A, ALDH1L1, OBSCN, TRAFD1, GSTM4, LRRD1,
CCL22, FBXO8, CRTC3, TRIM47, FCHO2, PKP1, KIF17, EPHB3, ADGRV1, ETFDH, SERPING1, TNK1, TOP1, MORN4, IGF2BP1, SLC25A32, RPS6, EGF, FAM32A, RBM4, SAV1, HAUS4, SH3PXD2B, SSR4, NIT2,
MCCC1, PPP4C, RAB8A, FGG, CD226, CBX2, CYP1B1, HOXD10, SH3TC2, MAGEB16, NXPH3, EIF3M, ABHD14B, SHQ1, PRR5, BEX4, PCSK1N, STARD7, CHPT1, GPN2, CBFA2T2, GOLT1B, PRMT2IP, EVL, CRP,
SSR2, BSX, IFT27, IL21, RFC4, EPYC, MYOZ1, IFRD2, SYTL4, FCGR2A, UBXN2A, C19orf47, TMEM106A, PSMD4, ISG15, CLIC6, ZNF292, MED27, SLC5A12, NADSYN1, CPN1, GBA1, OMA1, IL24, CREB3L1,
AIMP2, DMTF1, ALDH2, MZT2A, RIN2, MINDY4, MED9, RPL6, LIN28B, TWSG1, RHBDD2, TRAPPC6B, RAB39A, CCDC106, GHRHR, GJB2, PCDHB14, TPPP3, HVCN1, SENP6, ME2, CSNK1E, ENO4, PGM1, PDZK1IP1,
RYR3, PLEKHF1, APOOL, HYAL1, TBX19, NLE1, XXYLT1, FGF3, ADI1, GTPBP10, HDC, TCEAL6, LSM2, NKIRAS2, TDRD3, RASSF1, GRHL1, ADAT2, CDK15, SHROOM1, TMEM218, TMEM219, PANX3, PLPP2, ZNF346,
MRPS5, RPL8, TCEA2, GABRB1, ENTPD1, BTLA, SURF4, DUOXA1, RPS23, TTLL9, GTF2H1, GALNS, CDK20, PLSCR1, BIRC5, C10orf90, GRIP1, ANKRD11, ZNF426, GLE1, DTL, KCTD19, ADCY6, OSTC, HHAT,
CLDN6, MCM4, IL17F, NOP56, CCN2, LMTK3, PADI6, RER1, FLYWCH2, WNT8A, NCSTN, SDAD1, ARPC1A, SLAMF7, IL17D, CWC15, SDF4, CXCR1, RNF40, RNF213, PROKR2, GTF2I, CAAP1, ZDHHC20, SLA2,
KLHL5, HCK, PNMT, OGFOD3, RPL4, HEATR1, ZC3HC1, TXNL4B, SYT5, DBNL, AGTR1, HSP90B1, MIER2, PLBD1, SYK, ATP6V1C1, SLC26A6, IL18BP, PHTF2, AMACR, GTSF1, RTL4, KASH5, LOXL3, GABRQ,
MAPKAP1, SNU13, DCAF13, SLC38A7, CMTM8, TRIM39, TNRC6A, HAUS8, NPFF, SLC6A20, USE1, RNF24, CAMK2G, MOGAT2, NUBPL, EPGN, DPEP1, CCSER1, ARHGAP21, USP27X, DNAJB12, CRAT, BCAT2, PDILT, WIF1,
STAMBPL1, TIMM50, CDC73, GINS4, WNT1, PLAAT1, MAB21L3, HERC2, NOC2L, SET, ACER3, ZC3H11D, BCL3, AFM, CDC16, ARL10, NUPR1, RNF133, DNASE2, VWA1, DDIT4L, GBP7, TLR2, PLSCR4, TMEM175,
BCS1L, GPR35, MAGED2, OSBPL2, JADE1, FREM1, MOB1A, IDO2, NHLH2, RP1L1, LYZL6, DEGS2, ALPI, CUL7, KICS2, USP1, RNF180, CDK18, METTL2A, STAT5B, CYP26A1, EPB41L5, EFNA5, NUP43, STN1,
CENPF, DNASE1L3, RNF170, MTHFD2, BICRA, IFIT1B, AQP3, LIPH, CNGA2, BARHL2, CD5L, PIGZ, COL4A3, TRARG1, ARHGAP36, SPIDR, WBP4, GGT1, TAT, DHX34, SDS, EDN3, ZFAND2B, KATNBL1, MACROH2A1,
LINGO4, NATD1, S100A14, RNASE10, LILRB3, MATN1, TMEM38B, SHISA4, HNRNPLL, LRRC40, ANGPT2, CORO1C, PLA1A, ZNF618, SLC5A2, NGFR, PTPN23, NXPH1, RPL21, FIBP, OR6B1, TXNL4A, PSMB1, ZPR1, ALKBH5,
GMDS, MELTF, SLC35A1, TMEM125, ATP13A5, MT-ND3, HSF5, CMTM3, IRGC, HEYL, TXNRD3, ARR3, SPAG11B, YJU2, UNG, AGPAT5, ADHFE1, PSKH1, F3, NHP2, MRNIP, RMDN2, NPY1R, SLC16A14, RBM17,
IL38, REG3G, LRRC8E, FLOT2, UCP2, LAMB2, EDN2, TMEM161B, SFXN2, KERA, TMC6, DENND1C, CASTOR1, RPS4Y1, IL17RB, GPR84, B4GALT3, MIOX, PIWIL4, LIPK, ZHX2, ZNF664, KCNE4, FBLN1, MBNL3,
FBP1, OLFML2B, GK2, RPUSD1, PDIK1L, GLIS2, NUBP2, NLRX1, SCP2, LEFTY1, HRH3, ADAMTSL4, TIMCC, KIN, EGFLAM, DCPH1, INMT, RPS19, CNN1, SIGLECL1, CPSF3, TMEM59L, KCTD11, IL17RD, FLRT1,
VIL1, UHRF1, C17orf58, RETSAT, GALNT15, SLC5A3, NUP155, ZFYVE1, FHL5, TASP1, LTB4R, SLC26A8, CBY3, GRTP1, PAX9, CLIC1, PARP9, PFDN5, MAGEL2, MCM5, DERL2, FERD3L, TOR4A, ACSM3, SLC17A2,
MCEE, SNX9, DOP1B, CTSK, BUB3, HES7, EMCN, PDE4B, MRPS18B, C8orf33, E2F1, GUCY2C, SPEM2, KRT7, PACC1, GPAT2, HLF, CHRNA2, EPHB4, SMG9, RTN4RL1, PLCD1, GJD3, RGS3, FABP5,
F8, HSF2, SLC44A3, RBMX2, CPE, UNC5D, SIRT4, MCTP1, DPYSL5, CER1, FKBP3, ADAT1, PLAC1, KRT25, ISG20, C2, ATG10, PLA2G4A, UGT2B28, EBI3, ELOVL3, GAST, ACP2, UBE2Q2, MGAT1,
DNAJC16, BET1, GSTA3, IL6R, FASLG, PPM1G, CASP7, PACRGL, SLC47A1, RNF128, METTL18, OAS1, RBBP9, POLR2K, AUNIP, PABPC4, BRD8, PCDHGA6, NANS, UGP2, ATG7, ABHD5, C11orf24, CDKN1A, RPS20,
NCAM1, CETN3, FMO1, SRD5A2, SOCS4, AHNAK, C1orf198, WDR77, UPP2, DYDC1, ITLN1, CARTPT, GPX7, FANCI, IPO4, EIF4A3, KIF24, TEX46, LOC100505478, MSI1, BTN1A1, RPS26, SOX12, LIG1, YTHDF3,
PIEZO2, KDM8, G6PC3, EBP, UPK3B, COX7A2L, SSH2, SEC31B, FANCB, RPS13, KRT17, TNFRSF21, BCAN, NPR2, DPYD, MLC1, DDX20, EIF3B, SPATS2, DSG1, OAZ1, ADH7, FBXO2, GSTM3, SNCAIP,
CCDC15, CRTAP, DLX3, CYP1A1, IL2RB, MYL9, GPX3, CHIA, CLEC4A, AR, KCTD5, CAMSAP1, C2orf68, ACTRT2, TMCO4, FXYD5, BTC, CINP, TSLIG3A, DNAAF2, BAIAP2L1, ATXN10, JUNB, PRSS33, POLD2,
TMEM209, COMMD10, CIMIP4, RPL37, OR10S1, C1QTNF2, USP21, DND1, ASPDH, DDX47, CMPK1, CRIPTO, NUDT1, PELI3, CHMP4C, RPAP2, ZMIZ1, TIMP1, PLA2G2C, RBM47, CPA1, AKAP3, PELO, UBE2A, CD4,
PSMG3, TFB1M, RIPK3, RERE, CLCC1, TMEM97, NEK5, NALF1, AGBL5, ZBTB18, ERP44, ZSWIM3, NLRP6, CEP41, RRP36, EPHX1, PLA2G6, ATP8B2, TMEM144, MRPS11, CYP39A1, SPAG1, EBNA1BP2, NPL, STX12,
EARS2, MTRF1L, F10, GNB1L, SLIT2, SKAP1, NUF2, ARL6IP1, SLC18A2, NOS2, ATP11B, TMEM176A, GRN, PLEK2, ZIK1, SUGP2, PCDHGB5, RPS6KL1, ENG, ZMPSTE24, CANT1, CHRNE, RWDD2B, BLK, SLC2A5,
PRKAB1, ABCA13, IGF2BP3, CTF1, TMEM60, GCAT, INTS9, ADRB2, POLR1G, MORN5, BAZ2B, TPP1, AGRP, ASB4, NICN1, NFATC2, RCN3, SFRP1, TGFB1, SARDH, MED12L, ARPC1B, ADCK5, POLR2B, ATP6V0D2,
WIPF1, SLC39A7, HIP1, ECE1, TMUB1, ORC1, SSC4D, PTS, CRIP3, MEGF8, RGMB, FAM114A2, NOTCH3, CLDN22, NKG7, CLEC7A, MBD4, SBNO1, NFIL3, FAM78A, CDH3, TCF20, ITGB5, FOLR2, POLE2,
IDO1, APC2, SLC9A6, PLIN5, VAT1, PLXNB2, GPR62, DBR1, PHAX, ATRAID, EID2B, CD86, COL19A1, TPH1, PTPN14, PIGF, DHX57, CAPN9, YIPF4, FRG1, CIAO3, ENTPD6, GTF2A2, TTC4, HOOK2,
LCK, ICAM4, ISL1, SMTN, RNF138, LAIR1, DPY19L2, IL13RA1, PRPSAP2, TCEAL7, CPNE1, TSR3, ZNRD2, SMG5, G3BP2, DOCK7, TIPE1, TTC14, DMRT2, EMC6, FCRLA, PSAP, PRKCZ, MED7, SLC3A2,
AAR2, RASSF4, CISD2, USB1, IMPA2, TNFAIP8, SLC28A2, AKR1B10, TNS2, IRAK4, FN1, PTPRO, NPHS2, MANSC1, MATN2, SLC5A11, BTG3, TMEM168, TP53RK, ARL6, CDKN2C, FAM219B, RAX, MEPCE, AARSD1,
HSPB7, RAB38, TINAGL1, SELL, TOR1A, RPS28, SNRNP25, PAPOLA, ALKBH3, NDUFA12, UGT3A1, SRPK3, SGSM2, CD209, P2RX2, U2AF2, HTR3B, SMIM14, SRD5A1, B3GALNT1, CD3E, PPCDC, TAF9, ADPRH, EPOR,
TNFRSF11B, IKZF1, POC1A, NUTF2, OBI1, ALDH9A1, UCK2, STMN4, MAT1A, TEX11, SGCZ, GRHPR, TMEM171, IL23A, MRPS23, RABL2A, CAPZA3, MIB2, HOXC11, CCRL2, TMCC3, DAPL1, GPRC6A, SLC7A6OS, FLII,
TBC1D32, N4BP2L2, MLPH, EXTL3, CIZ1, JPT1, NOL11, EXOC6, RALGDS, PLPP5, EMILIN1, KCNMB3, FXYD1, RBP1, CCDC138, ZNF24, RPL7L1, HDAC10, GPR37L1, SPTA1, CAPNS1, OPLAH, SLC19A3, TNS3, CCN4,
NLRP5, MCRIP2, MYO1C, TMEM165, DMTN, MYBPC2, LIAS, CHD2, PTH, CASKIN2, MROH7, CD63, EGFL8, RIPPLY3, NAA80, DCAF17, CUX2, HYCC2, DRG1, MAP3K8, NOD1, GARIN1B, SMARCA2, ELK1, PNLIP,
WDR6, GFRA3, CD180, ZNF267, TUBG2, DHPS, FANCC, MAPK8IP3, PLA2G1B, MIS12, FBXW2, HES1, HARS2, AK5, PTPN22, CACUL1, DDO, TMEM14C, RAD54B, RPS6KA6, DTX3, MAOB, CCNK, MKLN1, FAM89B,
TMA16, CFAP410, PARVG, RASGRF1, CYP2E1, ATP6V1F, SIL1, DDX39B, UGT1A3, LATS1, TXNRD2, KCNJ8, APOBEC3B, AUP1, ACTR3, CELSR3, SOFU1, TBX2, BDNF, RABL3, P2RX1, NFX1, MAJIN, FZD1, THNSL2,
NDUFB4, BUB1, MATCAP2, GUF1, SRP14, RAB17, QPCT, HSD17B10, SMYD4, ROR1, TEX22, SPATA19, SEC61B, C20orf141, ZNF627, KLHL34, SPOUT1, TTC24, SST, WNT6, GPC3, CHRDL1, CD320, BMAL2, DDB2,
DHFR, NFATC1, ZDHHC4, DNAH1, MPZL3, SPON2, GLMP, ZDBF2, CCNB2, TES, CDKL4, TOM1, AEBP2, CMTR1, RNF130, IL34, TRIM50, EIF5A, KPNA7, SETD5, H2BC10, HOXA5, GPC4, CLEC12A, PDK3,
SUOX, TEX28, DNAJA4, SIGLEC1, DAP3, SERPINH1, CYB561D2, ALOX12B, USP15, NEUROG2, CIDEB, MYL6B, C5orf46, PRG2, RAB34, CFLAR, SMIM8, OLFML3, SERPINA1, NFASC, GMFB, LOC102723899, TNFRSF18, KRCC1, USP19,
MRPL12, SLC2A4, EPS8L2, MMP15, C1orf53, STPG4, LYPD3, SLC7A11, KATNA1, LCN12, CELA1, CD14, HNRNPM, TRIM25, SECTM1, PLCZ1, METTL6, TNPO3, ARF6, OR51A7, ACTN4, TMEM79, LRTM1, LOC81691, MOGAT1,
MRPS12, DUOXA2, CNTF, LOC101929327, UQCRQ, VTN, CBX5, PEX6, SIX3, TRIB3, GFY, FBXO32, CXCL13, EIF4EBP1, ABHD4, FEZF1, APOC2, PES1, CP, STAT6, ATPAF2, STXBP6, ELL, MCEMP1, NUP42,
GPN3, D2HGDH, GABPB1, PAFAH1B2, MIEF2, CDK7, JAG1, FBXL8, SOX11, BFSP2, PPIH, TAGLN3, TOP1MT, TMEM273, BID, ARHGEF2, FAM193A, GNG4, SCN7A, NHERF1, TMTC1, FABP3, DCXR, REEP3, ACSS1,
HMOX2, GPR174, PRELID3B, PARD6G, ZNF446, TLR6, GPR85, SARNP, SLC7A6, LMNA, LAT, SPATA4, FRAT1, OR4D6, DYRK1B, VWA5A, KCNH5, VPS72, MMAA, RNF121, NAT1, PDGFRB, CCL21, GRINA, ZC3H12D,
ITPRIPL1, RASGRP3, GNB2, MAEL, TFAP2D, CCDC191, GTF2E2, COL4A1, OR51T1, TMEM116, ILRUN, HAO2, EMILIN2, MAPKAPK5, BAMBI, PPP1R16A, CDH2, SULT6B1, ISLR, MAP3K21, TMC8, NDUFV3, PILRA, LAP3, OR52L1,
OR13G1, TERF1, MAP2K1, TMED3, CHCHD3, SAXO1, SPATA9, EFHD1, HMGB4, RADIL, GPR156, ALPG, CD247, FXR2, KCTD9, FZD2, FUBP1, CNDP2, P2RY1, TGFBR1, NUP210, ALDH18A1, RBL1, SSR3, CYP4F8,
TMEM163, VPS11, KHSRP, MUC13, ATAT1, ATP13A4, PAFAH2, CDK4, MEIOC, ASCL1, CHAD, NIPAL4, ITGA5, CDKAL1, FGFBP1, MOSMO, MTCL1, SLC38A12, ARHGAP17, AREG, P2RY6, ACTR2, PCCA, DET1, WNT9A,
DNAL1, SYT15, SEC61G, ZBTB41, RPA3, COMMD5, LMO2, GUK1, C11orf91, GTF3C1, PRPH2, KRTDAP, C1orf35, TATDN2, ASB2, EOMES, NTS, CSRP3, RNPC3, MTMR4, CD38, MAPK12, GLYR1, ADAMTS8, KLF4,
SAMHD1, RAB7B, RLBP1, CSMD3, MMP14, GBP4, SNTG2, HEATR6, CD300E, ZNG1A, GNAO1, CACNA1H, C19orf25, SH3YL1, AP5Z1, SOCS2, GGCX, SMS, GNGT1, PEX11G, ETS2, ZNF770, OPRL1, CFAP52, SCG2,
C1S, NKAIN1, LRRC58, CDC42EP5, CLN3, CUEDC2, CCDC122, BNIP2, ZNF2, WFDC1, ACOX1, IFT74, TGM6, LRIF1, RNPEPL1, ENOX2, CDCP1, CARNS1, ITGA8, PRKCH, LRIT1, LOC152586, SLC61A1, MYG1, RPP21,
MAPK3, GNRHR, OXGR1, PAGR1, HOXC9, TGM1, YWHAB, FHIP2A, RBM44, HDAC11, ZFP42, ERLIN1, B3GALT4, LYZ, SMAD2, HTR2A, PRRG4, HECA, SLC25A24, DNAJC5G, GPR4, RGS9, HACL1, CD79A, GPR152,
GPR143, XIRP2, BOK, LSM6, RIOK2, AP1S1, LGALS12, POMC, DPH6, RBPMS2, ZCCHC9, ITPRIP, MRI1, SCAMP3, ARHGAP15, ZG16, GMPR2, ANXA13, CFD, SESN2, EIF3I, ECSIT, G6PC1, AQP7, COX10,
FBXO4, GLO1, TGIF2, LEPR, CPXM2, RPS21, MAGT1, HMGN1, GPC6, RASSF2, UBE2I, TMEM17, OSR1, GPR142, LARP7, CCDC181, ITK, RNF168, LIME1, SMC1B
